microRNA set: AGUGCAA
Species: Rattus norvegicus
Database: miEAA, miRBase Seed family mature

microRNAs (4):
- rno-miR-130a-3p
- rno-miR-130b-3p
- rno-miR-301a-3p
- rno-miR-301b-3p
